MP_EPIDIDYMIS_DEGENERATION
Mus musculus, MSigDB 2026.2.Mm, Mammalian Phenotype Ontology

pathological deterioration of the elongated structure connected to the posterior surface of the testis that transports, stores, and matures spermatozoa between testis and vas deferens

Exact source: MP:0004935

Members (6):
- Bmp8a (bone morphogenetic protein 8a)
- Kit (Kit proto-oncogene receptor tyrosine kinase)
- Mfge8 (milk fat globule EGF and factor V/VIII domain containing)
- Nell2 (NEL-like 2)
- Nicol1 (NELL2 interacting cell ontogeny regulator 1)
- Ros1 (Ros1 proto-oncogene, receptor tyrosine kinase)
